Disease: retinitis pigmentosa 108
Species: Mus musculus
Database: Alliance of Genome Resources disease annotations
Description: A retinitis pigmentosa that is characterized by onset of symptoms later in life (fourth to fifth decades) and that has material basis in homozygous or compound heterozygous mutation in the SAXO6 gene on chromosome 12q15. Most affected individuals experience photophobia and reduced visual acuity, and funduscopy shows the typical changes of RP, with optic disc pallor, retinal vessel attenuation, and bone-spicule pigmentary changes in the midperiphery.
Identifier: DOID:0051101
Synonyms: RP108
Parent terms: is a autosomal recessive disease; is a retinitis pigmentosa
Evidence codes: IEA electronic annotation

Associated genes (1):
- Saxo6 (stabilizer of axonemal microtubules 6): implicated via orthology, IEA based on SAXO6 (Hsa)
